CCNE1 (Homo sapiens): relations recorded in MSigDB transcription factor motif sets

CCNE1 has its expression controlled by ESRRA; GATA1; LMO2; MAZ; SF1; SP1; ZBTB14.